Pathway: lactose degradation III
Species: Homo sapiens
Database: HumanCyc, ConsensusPathDB

Genes (2):
GLB1, GLB1L3
